protein deglycation
Escherichia coli K-12, Gene Ontology annotations

The removal of a sugar or dicarbonyl from a glycated protein.

Identifier: GO:0036525
Parent terms: is a protein repair; is a protein modification process
Aspect: biological process
Evidence codes: IMP mutant phenotype

Genes annotated directly (3):
- hchA (protein/nucleic acid deglycase 1): acts upstream of or within, IMP PMID:26102038
- yajL (protein/nucleic acid deglycase 3): acts upstream of or within, IMP PMID:26774339
- yhbO (protein/nucleic acid deglycase 2): acts upstream of or within, IMP PMID:26774339
